Organism: Homo sapiens
Source: miEAA, miRBase Pubmed precursor

microRNAs (11):
hsa-let-7a-1, hsa-let-7a-2, hsa-let-7a-3, hsa-let-7i, hsa-mir-1200, hsa-mir-1202, hsa-mir-1203, hsa-mir-155, hsa-mir-181a-1, hsa-mir-181a-2, hsa-mir-30d

microRNA set: 17989717
